Organism: Homo sapiens
Source: miEAA, GO Annotations indirect mature

microRNAs (1):
- hsa-miR-335-5p

microRNA set: basophil activation (GO:0045575)
